GO term: hydroperoxy icosatetraenoate isomerase activity
Species: Mus musculus
Database: Gene Ontology annotations
Description: A hydroperoxy icosatetraenoate = a hydroxy epoxy icosatrienoate.
Identifier: GO:0106255
Parent terms: is a intramolecular hydroxytransferase activity
Aspect: molecular function
Evidence codes: IBA biological aspect of ancestor; IDA direct assay; IEA electronic annotation; IMP mutant phenotype; ISO sequence orthology

Genes annotated directly (2):
- Alox15 (arachidonate 15-lipoxygenase): enables, ISO; IEA
- Aloxe3 (arachidonate lipoxygenase 3): enables, IDA PMID:17045234; IMP PMID:22832496; IEA; IBA; 1 more
